# fucosylgalactoside 3-alpha-galactosyltransferase activity

Organism: Mus musculus
Source: Gene Ontology annotations
Aspect: molecular function
Evidence codes: IDA direct assay; IEA electronic annotation; ISO sequence orthology; ISS sequence or structural similarity

Catalysis of the reaction: UDP-galactose + glycoprotein-alpha-L-fucosyl-(1,2)-D-galactose = UDP + glycoprotein-alpha-D-galactosyl-(1,3)-(alpha-L-fucosyl-(1,2))-D-galactose.

Genes annotated directly (1):
- Abo (ABO, alpha 1-3-N-acetylgalactosaminyltransferase and alpha 1-3-galactosyltransferase): enables, IDA PMID:11278752; IDA (part of oligosaccharide biosynthetic process) PMID:11278752; IEA; ISS; 1 more

Identifier: GO:0004381
Synonyms: glycoprotein-fucosylgalactoside alpha-galactosyltransferase activity
Parent terms: is a UDP-galactosyltransferase activity
